Organism: Homo sapiens
Source: DGIdb

Targets (4):
- RGS19 (regulator of G protein signaling 19): inhibitor; GuideToPharmacology
- RGS4 (regulator of G protein signaling 4): inhibitor; GuideToPharmacology
- RGS8 (regulator of G protein signaling 8): inhibitor; GuideToPharmacology
- CHRM3 (cholinergic receptor muscarinic 3): DTC

Compound: CCG-50014
